Organism: Homo sapiens
Source: Harmonizome dataset Kinase Library Serine Threonine Kinome Atlas
Set type: kinase
Association: substrate-kinase associations from high-thorughput phosphoproteomics data
Measurement: protein phosphorylation by PSPA

Genes (100):
RHPN2 MAP7D1 EPS8L1 CYP2E1 LRRC8A MYO3A OBI1 ARAP3 ELF1 DNM1L SHC1 UTP15 LIX1L VDR FSCN1 ATF2 HASPIN TRA2B TRPV4 TRPV6 CORO1A RAF1 ARMC1 LRCH2 PA2G4
UBXN1 CEACAM1 MYH9 DIP2A DIP2B PRRC2C PARVB PARVA ARVCF GIPC1 GIPC3 CMKLR1 FRMD4B TOR1AIP1 ADAR MTSS1 CDKN2A CEP135 SOCS6 POLR1G DDX17 FRK PACSIN2 ZNF687 NFIC
BTG1 BAIAP2L1 STK38L RACK1 DAPK3 MAP3K11 NOP2 KCNK3 ATP5F1A LMNB2 NHERF1 CASP8AP2 RICTOR CARHSP1 FHOD1 ADAM10 KCNA5 NHSL3 AGMO CYTH3 CYTH2 MOB1A MOB1B ITGB4 MEPCE
NAV2 PFKFB2 TP53 MYL9 CLCN7 RAPH1 MYO10 CAMSAP2 TBC1D5 DTNA DAB2IP FXYD1 DMWD LPP KIF4A LRRFIP1 PRR5L KCNJ12 DUT FAM117B CASR PPP1R12A PPP1R12C BRAF CSNK1D

Gene list: NEK1
NIMA-related kinase 1. The protein encoded by this gene is a serine/threonine kinase involved in cell cycle regulation. The encoded protein is found in a centrosomal complex with FEZ1, a neuronal protein that plays a role in axonal development. Defects in this gene are a cause of polycystic kidney disease (PKD). Several transcript variants encoding different isoforms have been found for this gene. [provided by RefSeq, Dec 2010] (NCBI Entrez Gene Database, 4750)
